Organism: Homo sapiens
Source: miEAA, miRPathDB GO Biological process mature

microRNAs (9):
- hsa-miR-451a
- hsa-miR-124-3p
- hsa-miR-146a-5p
- hsa-miR-22-3p
- hsa-miR-199a-5p
- hsa-miR-145-5p
- hsa-miR-155-5p
- hsa-miR-23a-3p
- hsa-miR-487b-3p

microRNA set: positive regulation of leukocyte chemotaxis
